Organism: Homo sapiens
Source: KEA3, Cheng.PPI library
Content: binding partners compiled by Cheng and colleagues

Interacting proteins (17):
BAD, BRAF, CREB1, CSNK2B, FLNC, FOS, L1CAM, MAGI1, MAP2K1, MAPK1, MAPK3, PRKCA, PRKCE, RAB3GAP2, RPS6, SHANK1, SYK

Kinase: RPS6KA2 (ribosomal protein S6 kinase A2)
